SIR4
Saccharomyces cerevisiae, YeastEnrichr library PPI Hubs BioGRID 2018

Set type: interaction partners of the named gene

Genes (81):
- YKU80 (ATP-dependent DNA helicase YKU80)
- GIS1 (histone demethylase GIS1)
- YKU70 (ATP-dependent DNA helicase YKU70)
- NUP188 (Nup188p)
- HTA1 (histone H2A)
- UBP10 (ubiquitin-specific protease UBP10)
- ZDS2 (Zds2p)
- HTB1 (histone H2B)
- EST1 (Est1p)
- ARR1 (Arr1p)
- HEK2 (Hek2p)
- ASF1 (nucleosome assembly factor ASF1)
- SEC53 (phosphomannomutase SEC53)
- SAN1 (ubiquitin-protein ligase SAN1)
- CHZ1 (Chz1p)
- SRC1 (Src1p)
- GSP1 (Ran GTPase GSP1)
- RPN2 (proteasome regulatory particle base subunit RPN2)
- BLM10 (proteasome activator BLM10)
- UBP3 (mRNA-binding ubiquitin-specific protease UBP3)
- VPS71 (Vps71p)
- NSE3 (Smc5-Smc6 complex subunit NSE3)
- CSM1 (Csm1p)
- TEL1 (DNA-binding protein kinase TEL1)
- LRS4 (Lrs4p)
- YLR278C (uncharacterized protein)
- AME1 (Ame1p)
- POL1 (DNA-directed DNA polymerase alpha catalytic subunit POL1)
- DHH1 (DExD/H-box ATP-dependent RNA helicase DHH1)
- ZDS1 (Zds1p)
- NAB2 (mRNA-binding protein NAB2)
- HST1 (histone deacetylase HST1)
- SMC6 (DNA repair protein SMC6)
- SUM1 (Sum1p)
- EBP2 (Ebp2p)
- DIA2 (DNA-binding SCF ubiquitin ligase subunit DIA2)
- CHD1 (chromatin-remodeling ATPase CHD1)
- ETP1 (Etp1p)
- NNF2 (Nnf2p)
- NUF2 (kinetochore-associated Ndc80 complex subunit NUF2)
- KAR3 (Kar3p)
- RRS1 (ribosome biogenesis protein RRS1)
- NUP170 (Nup170p)
- ULS1 (translocase ULS1)
- RPT6 (proteasome regulatory particle base subunit RPT6)
- NTR2 (Ntr2p)
- BUD27 (prefoldin-like protein)
- GAL4 (galactose-responsive transcription factor GAL4)
- SIR4 (chromatin-silencing protein SIR4)
- POM152 (Pom152p)
- ORC2 (origin recognition complex subunit 2)
- RPT5 (proteasome regulatory particle base subunit RPT5)
- NUP84 (Nup84p)
- CDC13 (telomere-binding protein CDC13)
- SRP1 (karyopherin alpha)
- SIR1 (Sir1p)
- ESF1 (pre-rRNA-processing protein ESF1)
- NMA2 (nicotinamide-nucleotide adenylyltransferase NMA2)
- RAP1 (DNA-binding transcription factor RAP1)
- NUP192 (Nup192p)
- RPC82 (DNA-directed RNA polymerase III subunit C82)
- KEL1 (Kel1p)
- HHF2 (histone H4)
- SIR3 (chromatin-silencing protein SIR3)
- SIR2 (NAD-dependent histone deacetylase SIR2)
- HHT1 (histone H3)
- NFI1 (SUMO ligase NFI1)
- NIC96 (linker nucleoporin NIC96)
- CCR4 (CCR4-NOT core exoribonuclease subunit CCR4)
- HHF1 (histone H4)
- MPS3 (Mps3p)
- RTT106 (Rtt106p)
- NUP133 (Nup133p)
- HHT2 (histone H3)
- SIF2 (Sif2p)
- ESC1 (Esc1p)
- CDC28 (cyclin-dependent serine/threonine-protein kinase CDC28)
- RTT107 (Rtt107p)
- NUP157 (Nup157p)
- NUP145 (nucleocytoplasmic transporter NUP145)
- MPT5 (Mpt5p)
